Organism: Homo sapiens
Source: Harmonizome dataset CTD Gene-Disease Associations
Set type: disease
Association: gene-disease associations by manual literature curation
Measurement: association by literature curation

Genes (9):
- LPL (lipoprotein lipase)
- HYPLIP2 (hyperlipidemia, combined, 2)
- USF1 (upstream transcription factor 1)
- FASLG (Fas ligand)
- ABCA1 (ATP binding cassette subfamily A member 1)
- CRP (C-reactive protein)
- APOA1 (apolipoprotein A1)
- APOB (apolipoprotein B)
- SCARB1 (scavenger receptor class B member 1)

Set: Hyperlipidemia, Familial Combined
Link: http://ctdbase.org/detail.go?type=disease&acc=MESH:D006950
